Organism: Homo sapiens
Source: Harmonizome dataset TargetScan Predicted Nonconserved microRNA Targets
Set type: microRNA
Association: target gene-microRNA associations predicted using nonconserved miRNA seed sequences
Measurement: association by computational motif search

Genes (373):
ADGRV1, ALG6, CCNB1, DARS1, MRPS35, KLHL23, DCN, LACC1, HSPA4L, VRK1, GATAD1, CALHM5, TAF5L, ANGPTL3, PGAP6, DCAF10, ELK4, PHOSPHO2-KLHL23, PNN, AK9, DCPH1, CD160, SLC35G1, NTS, PDS5A,
NGLY1, PSMD10, PRMT2, DCLK1, ZNF43, GTF2A2, FAM3C, DOCK8, LRR1, FBXL5, KY, SPTY2D1, FAM124A, C6orf62, RFESD, ATAD5, ZSCAN30, CNOT8, ZFAND1, HAUS2, TMEM256, TBC1D12, STRN3, RRAGB, IPO5,
USP37, SCN1A, SMARCA4, ZC3H8, F2RL1, OXGR1, TYMSOS, SLC60A2, SRSF4, CLCNKB, CD59, RNF215, NUDT4, ANKRD34C, DCLRE1B, ZNF680, G3BP1, ULK2, EPB41L5, DZIP3, ENO4, ARHGEF12, MAML2, URB2, RSAD1,
TCEA1, KRT38, MRPL22, GFPT1, HGF, PRDM10, RUFY2, KIDINS220, MATN3, SLC39A12, TERF2, PRLR, CYP4F3, COG3, EIF3J, DENND5B, ALG13, SNTB1, CLCNKA, MRPS10, UBXN4, METAP1D, MCF2L2, TNFRSF10D, PSMC1,
GPR137C, SNX24, INSIG1, DLL4, MIMS1, DPPA4, NAP1L1, LRRC8D, TENM3, SLC10A7, HES6, VAMP4, SPATA6L, HACD3, PALB2, CEP41, RELCH, PWWP2A, LIN9, DMRT1, MRPS16, IRF6, ACSL4, ZFP2, BRD8,
USP44, GPCPD1, RC3H1, GIPC2, OXR1, MAP3K20, MAOA, SLC25A15, HNRNPH3, HOXA2, NONO, PGP, CEP20, LRPPRC, DDHD2, C2orf68, RFWD3, M6PR, FLRT3, PRR20E, PRR20D, RAG1, ZNG1A, CDKN1A, ZNG1C,
ZNG1F, PRR20A, PRR20B, ZNG1E, PRR20C, TXNL4A, FAM181A, IFT74, DLGAP2, EPB41L4B, ARSK, ZFYVE21, STK39, NALCN, ZNF483, ZNF831, TRIM37, ELOVL4, EIF2S3, ZNF713, SMG6, OAZ1, PON2, APBB2, PTGFRN,
HEMGN, ZNG1B, MAX, ZCCHC2, DDX55, AURKA, JMJD6, VASH1, DDIT3, ARMC5, ME2, XYLB, TM2D2, SLC26A4, ZNF197, AMN1, VWDE, SBSPON, OR7A5, LOC100507462, HUNK, WDR3, LBR, LIN54, UTP23,
PHF20, DCAF6, CSTF3, CLN5, LMOD3, SLF2, NT5C1B-RDH14, RDH14, TIMM23, STXBP1, FSIP1, CYTIP, PPT2, FBXO9, LOC200726, FREM1, ZNF184, SLC15A5, USP10, NID1, EXOSC3, ANKRD44, DCP2, DCX, RIOK1,
POU4F1, MMAA, PIP4K2A, THNSL1, ARMCX5, AEBP1, ZNF670, AFG3L2, CCNC, SLITRK4, MMP9, ZNF654, RUFY3, ACTR3B, RNF217, CCL13, SYNE3, PTP4A2, RFX3, HHEX, PKNOX1, CFAP65, OSBP2, MYH15, KNTC1,
NAA50, CDK8, IRF8, SUPT7L, SNRNP48, TSNAX, SESN3, TPT1, OTUD1, CEBPG, RAB40B, STMN2, TC2N, CFAP53, ARSG, VSTM2B, ARRDC2, PPP2R5C, TIPIN, PDE4B, CCDC112, DAZL, PCDHB13, MB21D2, NEMF,
CALM1, SRGAP1, BEND4, RNF38, DST, COL9A2, CFAP74, KAT6B, AQP1, UCHL5, LPAR5, SPIN3, FLJ44635, ATP7B, CCDC122, TXNDC16, CTSO, SNRPD1, INPP4A, N4BP2L2, KLB, PENK, MINDY2, BCL10, EGR1,
PRKCI, COMMD6, RBM41, SRR, NECAB1, RBMXL1, PKP2, RBM18, XIAP, ALDH1L2, STRA13, TM9SF4, CEP44, FRS2, LARP4, KDM5A, DUS4L, ZBED8, NAA16, AP1S2, ANKRD10, ZNF564, UBE2E2, PDCD6IP, SAG,
LPAR1, FDXACB1, GHITM, OR12D3, SLC1A1, CCNI, IL17RD, SCAPER, PRELID3B, LYPD6B, MAEL, B3GAT2, NFE2L2, DDX60L, ZYG11A, ST6GAL1, GOLGA6L1, TFAP2E, SNW1, COPS2, TMEM185A, NAA60, KRTAP5-8, SEMA5A, RAD9B,
RNF170, HOXC13, MAGEB1, ENOX2, IL40, LNPEP, CYP1B1, RNLS, IRX2, HIF1AN, CLVS1, NFYA, GDPD1, PEX11A, SLC40A1, ADAR, SNRPD3, GOLGA6L6, PUDP, ARHGAP29, SPRYD4, KRTAP9-3, STON1

Set: hsa-miR-3145-5p
Link: http://www.targetscan.org/cgi-bin/targetscan/vert_70/targetscan.cgi?mirg=hsa-miR-3145-5p
